PMC8467271-life-11-00965.nxml--DUB ZUP1
Homo sapiens, Enrichr library Rummagene transcription factors

Study: PMC8467271
Set type: gene sets mined from supplementary tables of open-access papers
Resource: https://rummagene.com/

Genes (18):
ASF1A, BAP1, BMI1, CD274, COMMD3-BMI1, EZH2, FOXM1, KDM1A, KLF4, KLF5, KPNA2, OTUD3, PSMD2, SMAD7, SNAI2, USP7, YAP1, ZEB1
